GO term: nuclear migration along microtubule
Species: Bos taurus
Database: Gene Ontology annotations
Description: The directed movement of the nucleus along microtubules within the cell, mediated by motor proteins.
Identifier: GO:0030473
Synonyms: microtubule cytoskeleton-dependent nuclear positioning; microtubule cytoskeleton-dependent nucleus positioning; microtubule-dependent nuclear positioning; microtubule-dependent nucleus positioning; microtubule-mediated nuclear migration; nuclear migration, microtubule-mediated
Parent terms: is a nuclear migration; is a organelle transport along microtubule
Child terms with annotated genes: nucleokinesis involved in cell motility in cerebral cortex radial glia guided migration (1)
Aspect: biological process
Evidence codes: IBA biological aspect of ancestor

Genes annotated directly (3):
- ACTR1B (actin related protein 1B): involved in, IBA
- TMEM201 (transmembrane protein 201): involved in, IBA
- DCTN2 (dynactin subunit 2): involved in, IBA

Further genes annotated to more specific terms (1):
SUN2
